microRNA set: GO0042289 mhc class ii protein binding
Species: Mus musculus
Database: miEAA, miRWalk GO mature

microRNAs (6):
mmu-miR-136-5p mmu-miR-17-5p mmu-miR-223-3p mmu-miR-31-5p mmu-miR-324-3p mmu-miR-9-5p
